Organism: Homo sapiens
Source: Gene Ontology annotations
Aspect: biological process
Evidence codes: IBA biological aspect of ancestor; IDA direct assay; IEA electronic annotation; IMP mutant phenotype; ISS sequence or structural similarity; TAS traceable author statement

Genes annotated directly (12):
- APOA2 (apolipoprotein A2): involved in, IDA PMID:14967812
- PCYT1B (phosphate cytidylyltransferase 1B, choline): involved in, IDA PMID:10480912; TAS PMID:9593753; IEA
- GPAT4 (glycerol-3-phosphate acyltransferase 4): involved in, IDA PMID:18238778
- APOA1 (apolipoprotein A1): involved in, IDA PMID:4335615
- CHKA (choline kinase alpha): involved in, IDA PMID:19915674; IDA PMID:23416529; IDA PMID:34077757; IEA
- PEMT (phosphatidylethanolamine N-methyltransferase): involved in, TAS; IEA; IBA
- LPCAT1 (lysophosphatidylcholine acyltransferase 1): involved in, IEA
- LPCAT3 (lysophosphatidylcholine acyltransferase 3): involved in, IBA
- CEPT1 (choline/ethanolamine phosphotransferase 1): involved in, IDA PMID:10191259; IDA PMID:37137909; IEA
- LCAT (lecithin-cholesterol acyltransferase): involved in, IDA PMID:11966470; IMP PMID:12354767
- CHPT1 (choline phosphotransferase 1): involved in, IDA PMID:10893425; IEA
- PCYT1A (phosphate cytidylyltransferase 1A, choline): involved in, IDA PMID:10480912; ISS; IEA

Genes annotated directly: involved in, TAS (6):
- ABHD3 (abhydrolase domain containing 3, phospholipase)
- CHAT (choline O-acetyltransferase)
- MFSD2A (MFSD2 lysolipid transporter A, lysophospholipid)
- PCTP
- STARD10 (StAR related lipid transfer domain containing 10)
- STARD7 (StAR related lipid transfer domain containing 7)

Genes annotated directly: involved in, TAS; IEA (5):
SLC44A1, SLC44A2, SLC44A3, SLC44A4, SLC44A5

Further genes annotated to more specific terms (1):
CHKB

GO term: phosphatidylcholine biosynthetic process
The chemical reactions and pathways resulting in the formation of phosphatidylcholines, any of a class of glycerophospholipids in which the phosphatidyl group is esterified to the hydroxyl group of choline.
Identifier: GO:0006656
Synonyms: phosphatidylcholine anabolism; phosphatidylcholine biosynthesis; phosphatidylcholine formation; phosphatidylcholine synthesis
Parent terms: is a phosphatidylcholine metabolic process; is a glycerophospholipid biosynthetic process
Child terms with annotated genes: CDP-choline pathway (5)
